Disease: Axenfeld-Rieger syndrome
Species: Mus musculus
Database: Alliance of Genome Resources disease annotations
Description: An eye disease characterized by anterior segment ocular dysgenesis in addition to systemic abnormalities such as dental, cardiac, craniofacial, and abdominal wall defects.
Identifier: DOID:14686
Synonyms: Axenfeld anomaly; Axenfeld-Rieger anomaly; Axenfeld-Rieger anomaly with or without cardiac defects and/or sensorineural hearing loss; Axenfeld syndrome; iridogoniodysgenesis with somatic anomalies; RGS - Rieger syndrome
Parent terms: is a autosomal dominant disease; is a syndrome; is a Eye Abnormalities
Child terms with annotated genes: Axenfeld-Rieger syndrome type 1 (2); Axenfeld-Rieger syndrome type 3 (2)
Evidence codes: IEA electronic annotation

Associated genes (2):
- Foxc1 (forkhead box C1): implicated via orthology, IEA based on FOXC1 (Hsa), foxc1a (Dre)
- Pitx2 (paired-like homeodomain transcription factor 2): implicated via orthology, IEA based on PITX2 (Hsa), pitx2 (Dre)

Further genes annotated to more specific terms (2):
- Bmp4 (bone morphogenetic protein 4)
- Hmgn2 (high mobility group nucleosomal binding domain 2)
